GOBP_REGULATION_OF_MITOCHONDRIAL_OUTER_MEMBRANE_PERMEABILIZATION_INVOLVED_IN_APOPTOTIC_SIGNALING_PATHWAY
Homo sapiens, MSigDB 2026.2.Hs, GO biological process

regulation of mitochondrial outer membrane permeabilization involved in apoptotic signaling pathway

Exact source: GO:1901028

Members (19):
CASP6, MUL1, BAK1, SLC35F6, TMEM14A, GSK3A, GSK3B, BCL2L1, SLC25A5, ZNF205, BOK, SIVA1, HIP1R, MPV17L, ACAA2, FZD9, TMEM102, HSPA1A, LRRK2
